Organism: Homo sapiens
Source: CellMarker 2.0
Tissue: Corneal epithelium
Condition: normal

Marker genes (1):
- KLF6 (KLF transcription factor 6): experiment (PMID 12407152)

Cell type: Epithelial cell, Corneal epithelium
Cell Ontology: CL:0000066
Papers: Regulation of corneal keratin-12 gene expression by the human Kruppel-like transcription factor 6. Investigative ophthalmology & visual science 2002 (PMID 12407152)
